Organism: Homo sapiens
Source: Harmonizome dataset HPO Gene-Disease Associations
Set type: phenotype
Association: gene-phenotype associations by mapping disease genes to disease phenotypes
Measurement: association by data aggregation

Genes (150):
BRAF TJP2 ACAD9 NDUFA1 MEFV EPM2A FOXRED1 PEX13 NDUFS6 PEX19 CEP164 NHP2 TTC8 ADK PET100 COX14 OTC NHLRC1 FECH NDUFA11 PEX3 SMAD4 SLC30A10 TRMU NOP10
COQ2 SC5D CYP19A1 TRIM32 HLA-B POLG FH BBS10 CC2D2A BCS1L NDUFS1 MKKS PEX2 SDCCAG8 BBS2 NDUFAF3 PCK2 ALG9 TINF2 RPGRIP1L AGPAT2 JAK2 PEX12 PEX5 FAH
INPP5E IFT172 BBS4 CYP7B1 LIPA UBR1 COA5 CAV1 COX10 TACO1 NUBPL FOS AMACR NPC1 NDUFS3 SERPINA1 BBS12 FASTKD2 AKR1D1 GBE1 HSD3B7 PORCN RMND1 NDUFAF2 PEX10
ARL6 CPT2 NDUFAF5 BBIP1 ENG MKS1 COG4 ALG1 BSCL2 GALT NDUFAF1 DDOST MPV17 DLD ALMS1 ALG8 WDPCP IFT27 ACVRL1 ALG6 IL21R SLC25A15 NDUFS4 PEX11B GBA1
LZTFL1 PCK1 BBS9 SH2D1A SKIC3 DGUOK NDUFB9 COX6B1 CPT1A NDUFB3 OCLN NPHP1 F5 CEP290 PEX16 NDUFS2 CTC1 CYC1 ATP7B RTEL1 IFT122 BLVRA TERT FADD PEX6
NDUFAF4 GFM1 BBS1 PEX26 BBS7 NDUFV1 PTPN22 DKC1 PEX14 GDF2 COX20 TMEM67 MOGS HADH MTM1 NDUFV2 VPS13A WRAP53 PEX1 BBS5 STT3B USB1 EIF2AK3 MPI TERC

Gene set: decreased liver function
Reduced ability of the liver to perform its functions. (Human Phenotype Ontology, HP_0001410)
Link: http://compbio.charite.de/hpoweb/showterm?id=HP:0001410
